Organism: Mus musculus
Source: MSigDB 2026.2.Mm, GO molecular function

Members (65):
- Cenpa (centromere protein A)
- H1f0 (H1.0 linker histone)
- H1f1 (H1.1 linker histone, cluster member)
- H1f10 (H1.10 linker histone)
- H1f2 (H1.2 linker histone, cluster member)
- H1f3 (H1.3 linker histone, cluster member)
- H1f4 (H1.4 linker histone, cluster member)
- H1f5 (H1.5 linker histone, cluster member)
- H1f6 (H1.6 linker histone, cluster member)
- H1f8 (H1.8 linker histone)
- H2ab1 (H2A.B variant histone 1)
- H2ab2 (H2A.B variant histone 2)
- H2ab3 (H2A.B variant histone 3)
- H2ac1 (H2A clustered histone 1)
- H2ac10 (H2A clustered histone 10)
- H2ac11 (H2A clustered histone 11)
- H2ac12 (H2A clustered histone 12)
- H2ac13 (H2A clustered histone 13)
- H2ac15 (H2A clustered histone 15)
- H2ac20 (H2A clustered histone 20)
- H2ac21 (H2A clustered histone 21)
- H2ac22 (H2A clustered histone 22)
- H2ac23 (H2A clustered histone 23)
- H2ac24 (H2A clustered histone 24)
- H2ac25 (H2A clustered histone 25)
- H2ac4 (H2A clustered histone 4)
- H2ac6 (H2A clustered histone 6)
- H2ac7 (H2A clustered histone 7)
- H2ac8 (H2A clustered histone 8)
- H2aj (H2J.A histone)
- H2al1a (H2A histone family member L1A)
- H2al1b (H2A histone family member L1B)
- H2al1e (H2A histone family member L1E)
- H2al1j (H2A histone family member L1J)
- H2al1k (H2A histone family member L1K)
- H2al1m (H2A histone family member L1M)
- H2al1n (H2A histone family member L1N)
- H2al1o (H2A histone family member L1O)
- H2al2a (H2A histone family member L2A)
- H2ap (H2A.P histone)
- H2ax (H2A.X variant histone)
- H2az1 (H2A.Z variant histone 1)
- H2az2 (H2A.Z histone variant 2)
- H2bc1 (H2B clustered histone 1)
- H2bc12 (H2B clustered histone 12)
- H2bc14 (H2B clustered histone 14)
- H2bc18 (H2B clustered histone 18)
- H2bc21 (H2B clustered histone 21)
- H2bc22 (H2B clustered histone 22)
- H2bc26 (H2B clustered histone 26)
- H2bc27 (H2B clustered histone 27)
- H2bc3 (H2B clustered histone 3)
- H2bc9 (H2B clustered histone 9)
- H2bl1 (H2B.L histone variant 1)
- H2bw2 (H2B.W histone 2)
- H3c1 (H3 clustered histone 1)
- H3c13 (H3 clustered histone 13)
- H3f3c (H3 histone, family 3C)
- H3f4 (H3.4 histone, cluster member)
- H4c1 (H4 clustered histone 1)
- Hmga1 (high mobility group AT-hook 1)
- Hp1bp3 (heterochromatin protein 1, binding protein 3)
- Lmntd2 (lamin tail domain containing 2)
- Macroh2a1 (macroH2A.1 histone)
- Macroh2a2 (macroH2A.2 histone)

Gene set: GOMF_STRUCTURAL_CONSTITUENT_OF_CHROMATIN
structural constituent of chromatin
Exact source: GO:0030527
